Gene set: PMC6078963-41467 2018 5311 MOESM5 ESM.xlsx-48h KD UP Vs ATAC-Genes
Species: Homo sapiens
Database: Enrichr library Rummagene signatures
Study: PMC6078963
Set type: gene sets mined from supplementary tables of open-access papers
Resource: https://rummagene.com/

Labelled up (206):
MYOD1, ISG15, QRSL1, RPUSD2, MTG1, SLC33A1, EFNB1, TWIST2, GATA5, MON1A, PDCD11, GPC4, SERPIND1, MPV17L2, RRP7A, DHX37, FLRT3, CXADR, EXOSC5, TENM4, SHISA4, PUS3, LEMD3, PLCG1, XPOT,
ADGRV1, HEATR3, HEMK1, CDNF, BCAM, ALKBH6, REN, CREB3L1, TNPO3, NPNT, LIPT2, DDX55, KDSR, HPDL, NOP58, SLC25A27, TRMT5, TRAP1, PTPN12, MSTO1, PRMT3, MYL10, TARS1, KDR, MMAA,
MRPS23, ADAMTS3, POLR3H, PUS1, WDR89, PUS7, CLYBL, RTCB, TMBIM1, NUFIP1, EHMT2, PCGF1, THYN1, TRIT1, COG4, POLR1B, NELFA, TIMM8A, CCNG1, LOXL1, EYA4, HSPB9, OCIAD2, NR2C2AP, POLR1C,
TTC27, PRMT2, JPH2, ASPNAT, CCN5, OSR2, HNF4A, TMEM161A, RRP7BP, RIOK2, ABCF1, ADAT3, AACS, UTP23, CCDC120, NIPA1, WDR12, NEK8, ATP13A1, TIMCC, PHB1, ASPN, CHRNG, PCSK1, NT5DC1,
PDHX, BCS1L, CDK8, FXR2, MTHFD1L, PLTP, ATPAF2, LPL, PARP3, IMP4, KDM4C, WDR54, NKX3-2, HGH1, RPAP2, LRRN1, MMP2, FXYD1, PXMP2, LIMCH1, F5, C6, PTCH2, METTL21A, DNAJC10,
LYRM1, CDH6, HTR2B, ATP2A1, NANP, SARS2, DPH5, ELP3, CELSR2, RTN4IP1, DNTTIP2, YARS1, PDF, GSPT1, MYOG, FASTK, TMEM120B, PLOD2, ZMYM4, UTP3, UTP25, METTL25B, CLU, POP5, JMJD6,
PSPH, JADE3, UTP11, SLIT3, TMEM242, TMEM38A, NUP155, TNFAIP6, TTC21B, TTLL12, COL9A2, PAK1IP1, SOX10, MDM2, TRMT13, TRMT44, TBX18, DHTKD1, MMACHC, IARS1, DNAJC21, ALDH1A2, TNC, RSPO1, HK2,
PES1, DDX20, PACS2, RFLNA, NOC2L, TP53, FGF3, DCLRE1C, DIMT1, SCRIB, SLC5A9, WIF1, SESN3, IPO8, WFDC1, NEXN, UTP4, SFXN1, BAG3, BNC2, NCBP3, SURF6, GATM, VARS2, PTCH1,
PFDN2, NOL11, WDR36, OVOL1, RRS1, CFL2
